spinocerebellar ataxia 10
Homo sapiens, Rat Genome Database disease ontology annotations

An autosomal dominant cerebellar ataxia that is characterized by gait ataxia, upper-limb ataxia, dysarthria and dysphagia, has material basis in mutation in the ATXN10 gene.

Identifier: DOID:0050960
Synonyms: ATXN10-RELATED DISORDER; SCA10; spinocerebellar ataxia type 10
Parent terms: is a autosomal dominant cerebellar ataxia
Evidence codes: EXP inferred from experiment; IAGP association of genotype and phenotype

Genes annotated directly (1):
- ATXN10 (ataxin 10): EXP from CTD; IAGP from ClinVar; IAGP from OMIM; 1 more
